# GOBP_CELLULAR_RESPONSE_TO_PEPTIDE

Organism: Mus musculus
Source: MSigDB 2026.2.Mm, GO biological process

cellular response to peptide

Members (9):
- Timp1 (tissue inhibitor of metalloproteinase 1)
- Fis1 (fission, mitochondrial 1)
- Casr (calcium-sensing receptor)
- Nfkb1 (nuclear factor of kappa light polypeptide gene enhancer in B cells 1, p105)
- Ppp1r9b (protein phosphatase 1, regulatory subunit 9B)
- Ano1 (anoctamin 1, calcium activated chloride channel)
- Smpd3 (sphingomyelin phosphodiesterase 3, neutral)
- Npr2 (natriuretic peptide receptor 2)
- Akt1 (Akt serine/threonine kinase 1)

Exact source: GO:1901653
